Organism: Bos taurus
Source: Gene Ontology annotations
Aspect: biological process
Evidence codes: IEA electronic annotation

Genes annotated directly (1):
- ASCL2 (achaete-scute family bHLH transcription factor 2): involved in, IEA

GO term: negative regulation of T-helper 1 cell differentiation
Any process that stops, prevents, or reduces the frequency, rate or extent of T-helper 1 cell differentiation.
Identifier: GO:0045626
Synonyms: down regulation of T-helper 1 cell differentiation; down-regulation of T-helper 1 cell differentiation; downregulation of T-helper 1 cell differentiation
Parent terms: is a negative regulation of immune effector process; is a negative regulation of T-helper 1 type immune response; is a negative regulation of T-helper cell differentiation; is a regulation of T-helper 1 cell differentiation
Regulates: negatively regulates T-helper 1 cell differentiation
